Desloratadine
Homo sapiens, DSigDB

Evidence: PubChem bioassay activity

Targets (9):
- AR (androgen receptor): AR Potency (uM) 28.7255 uM
- DRD2 (dopamine receptor D2)
- MAP4K2 (mitogen-activated protein kinase kinase kinase kinase 2)
- MDM2 (MDM2 proto-oncogene)
- MDM4 (MDM4 regulator of p53)
- NR1H4 (nuclear receptor subfamily 1 group H member 4): Potency 29.847 uM
- PPARD (peroxisome proliferator activated receptor delta): Potency 29.847 uM
- RGS4 (regulator of G protein signaling 4)
- TDP1 (tyrosyl-DNA phosphodiesterase 1): Potency 6.5131 uM; Potency 7.3078 uM; Potency 16.7889 uM; Potency 18.8375 uM
